Human adenovirus 66 DNA polymerase (gene: E2B)
Homo sapiens, Enrichr library Virus-Host PPI P-HIPSTer 2020

Set type: human proteins that interact, or are predicted to interact, with a virus or viral protein
Resource: http://phipster.org/

Genes (14):
APP, BAG3, CDK2, EGFR, ELAVL1, FN1, GRB2, NME6, NME7, NME8, SRC, SUMO2, UBC, UBD
